Organism: Homo sapiens
Source: ChEA3 tissue library, prostate
Content: genes co-expressed with the factor in samples of this tissue

Co-expressed genes (300):
C3orf85, RP11-343C2.9, FGF10, AGAP13P, RP11-248C1.3, PSPC1P1, SAA2-SAA4, ALPI, GLUD1P6, CSH1, RP11-343C2.7, AC025263.3, WFIKKN2, REG3A, RP11-536C10.20, RP11-303G3.6, RP11-382B18.5, DEFB109B, RP1-172N19.1, RP11-15B24.3, RP11-403P17.5, PPP1R2P1, CTD-2313N18.7, SIGLEC22P, ARSLP1,
PARP4P3, AC055876.1, GPR79P, OR2A1, RP11-433C9.3, IGKJ2, SIGLEC6, RP11-481L19.3, AC073135.8, CICP6, RP5-937E21.8, GOLGA8M, CLDN34, AC007228.8, RP11-586K12.13, AC004381.8, RP13-228J13.10, PFN1P3, ENPP7P4, DEFB131A, XX-FW81066F1.2, RP11-506K19.1, RP11-192I24.1, BMS1P21, CSH2,
EEF1DP2, RP11-215A19.2, AC093063.2, OR6E1P, ANKFN1, FAM238A, RP11-605P22.1, RPL23AP51, DEFB109D, RP11-157L3.6, PGA5, GOLGA2P2Y, RP13-33H18.1, RP11-23J9.6, CSPG4P5, RP11-403I13.4, HSFY2, RP11-123K3.4, GS1-124K5.8, ENPP7P1, RP11-1221G12.2, RP11-697N18.3, CTD-2547E10.6, GS1-600G8.4, OR8T1P,
AC005779.2, CTD-2285G11.1, RP11-727A23.8, LDC1P, TRGV1, RP4-614O4.11, TMEM247, RP11-844P9.2, RP11-407P15.1, RP11-77K12.5, RP11-145E5.5, RP11-402G3.5, RAB40AL, RP4-809F18.1, CDX1, AP002884.2, TSSK1B, ENDOU, RP11-508N22.9, RP13-210D15.4, BCRP7, IDSP1, RP11-885B4.2, ANKRD62P1, BPIFB9P,
MRPL35P3, AC023908.1, ENPP7P7, RP11-193F5.4, KLF17P2, RP11-727A23.1, ESRRAP2, RP11-795F19.5, ANTXRLP1, RP11-369J21.13, AC010642.2, IGKJ1, OR7E101P, ATE1OSP, RP11-182J1.14, UBE2Q2P11, GS1-259H13.13, CTD-2649C14.1, RP11-23J9.7, RP11-536C10.12, CHST4, SMIM2, ZCCHC18, AL365273.1, AP005242.1,
RP11-141C7.5, FAM74A3, RBMY2BP, ABCB1, RP11-100G15.10, UBE2Q2P6, CTXN2, OR5BT1P, TRGV5, LINC03124, HCG27, FAM90A2P, RP11-98L5.5, ADGRG3, IL21, AC016582.2, RP11-342A23.1, PRSS51, SPTLC1P1, RP11-402G3.3, AC090774.2, RP11-392E22.5, MIPEPP3, INHCAP, SPDYE18,
ENPP7P3, RFPL1, MTTP, RPSAP41, OR9K1P, BMS1P7, BMS1P3, TRDC, ZNF705A, CYP4A26P, RP11-236F9.2, RP11-474N8.9, RP11-212P7.1, SMURF2P1, RP11-64D22.5, DMBT1, IMPA1P1, OR7E12P, MRPL42P4, FAM187B2P, PYY2, GOLGA8O, TBC1D26, NRN1L, RP11-73B2.6,
PTCHD3P1, RP11-81A22.5, FAM86KP, IFITM4P, NME2P1, ZNF512, LINC00674, RP1-37E16.12, TEX21P, FIGNL2, PCBP2, MRPS31P4, C5orf67, RP11-403F21.4, LILRA4, PGBD4P3, CYP2G1P, RP11-834C11.7, DEFB109A, RP13-210D15.9, CAPN3, AC093724.2, CADM3, KCNE5, FAM86FP,
RP11-346J10.2, PTP4A1P6, RNASE4, RP11-69H7.2, PPP1R2P4, RP11-404P21.9, RP11-505K9.4, CTB-161M19.2, RP11-50E11.2, LGALS17A, ANKRD18CP, REP15, TSSK2, ULK4P1, TCP10L, OR5E1P, XXBAC-BPG181B23.6, CCDC33, CD99P1, RP3-370M22.8, CICP4, DASS-23B5.1, KRT8P47, RP11-214K3.25, UGT2A3,
ULK4P2, RP11-340E6.1, ATXN3L, GRIFIN, PKD1L3, OR5AH1P, CLCP1, CYP4F24P, CTD-2666L21.1, RPL13P6, IDI2, ACKR5, CR848007.2, CCL27, RP11-100G15.12, KIZ, VPS11, RP11-741G21.1, CLEC20A, CTD-2104P17.1, RP11-551L14.8, GCSHP3, TCAF2P1, GUCY2C, MALRD1,
RP11-1223D19.1, OR5BK1P, UBE2Q2P16, RP11-17M15.2, WASHC2FP, RNF186, RPL23AP11, SLC6A21P, GIMD1, FAM91A3P, MOXD2P, DRICH1, PIK3R6, FDPSP7, GS1-114I9.3, OR52V1P, RP11-119D9.4, HMGN2P27, LA16C-60G3.6, H3-7, SULT1A2, CLEC19A, LA16C-306E5.2, PLGLB2, RAB28P5,
RP11-330M2.4, RP11-65B7.2, ACOT6, RP11-756A22.7, RP11-266K4.1, SIGLEC17P, ZBTB45P1, ABHD16A, SASH3, ZBTB32, LGALS9DP, GPR65, RP11-231I13.2, C14orf180, AC092835.2, RP11-401E9.3, RP11-529H20.3, NR2E3, ENPP7P2, RP11-106M3.2, RPS4XP16, CSPG4P13, CALHM6, RP11-55J15.2, EEF1DP7

Transcription factor: HAND2 (heart and neural crest derivatives expressed 2)
